Gene list: PA1
Species: Homo sapiens
Database: Harmonizome dataset DepMap CRISPR Gene Dependency
Link: https://depmap.org/portal/cell_line/ACH-001374
Set type: cell line
Association: gene-cell line associations by sensitivity of cell line to gene knockdown
Measurement: relative cell proliferation

Genes (965):
PPARGC1A, TCP11L1, TLE2, CDH6, MKX, FSCN3, OR4L1, CEACAM1, GPC4, KBTBD6, ETV1, SYN3, ANXA11, TYMP, RNASE11, ELAVL4, EFCAB9, RGS4, SLC5A10, CDK16, CFTR, ZNF18, FMO2, IL33, ZKSCAN1,
CIMAP1C, KCTD16, STOX2, MPP1, CBLL2, SVOPL, CLEC4F, MYH10, GDPD4, SNORC, DUSP16, DPYD, RECQL, HAS3, TMEM200A, TMCC2, TBC1D24, GUCY2C, DCD, CPT1B, TRIM32, FAM199X, LINGO2, IL2, ARHGEF12,
CCL3L3, KIF6, ABHD3, CD226, OR51E1, KDM2B, DCLRE1A, PIK3IP1, SMAD9, CRELD1, DUSP6, TEX13B, PDE6B, GRAMD1B, ASB8, COL6A6, TMIGD2, SGTA, ACAA2, CEP126, SP8, AFDN, CHRDL1, GPRIN1, SLC1A4,
PACSIN1, NPW, JPH3, ECI2, BTN3A1, PCDHAC1, MICALL2, CRACR2B, TRAPPC10, PTS, ZSCAN23, CD38, CYP2E1, LRIG1, TMPRSS3, FEV, OR4F6, CPVL, GAL3ST4, CCNO, GPX3, NT5DC3, PCDHA12, CDCA2, ADM,
NFATC3, TPSD1, GHITM, MAGI1, HEXB, ANGEL1, CCDC171, TRIM6, SYT17, NRGN, DBP, NOG, ARFGEF1, IRF5, PKHD1, ENTR1, GPATCH2L, CDKN2A, LURAP1, RNF167, DCAF10, DNM3, CBLB, OR5M9, DEFB131A,
ERCC6L2, RET, TNP1, CDK20, DRAXIN, C7orf57, TBX22, CTNNAL1, TRMT61B, MB21D2, DES, RALB, RAB20, ELF4, LRRIQ1, ATP7B, SSH1, GBX2, SLC46A3, TEX14, ADCY10, UCMA, SLC46A2, MSI1, ADAMTS10,
PSAT1, TTLL1, PURB, FNBP1L, CERK, ISM1, TACSTD2, SERPINB5, CCNT2, OR2V2, FRMD3, ZNF628, MTRES1, LMBRD1, BEX4, INSRR, SAR1B, MERTK, WDR35, SHC3, CCDC178, ARHGEF37, ASZ1, CFAP210, NRIP2,
MOB3B, TTC33, TBC1D26, CDX4, NPAS2, CDON, ARL6IP6, FGR, TMEM266, ZNF79, SHCBP1L, SEC24B, NNT, PLPPR3, ETNPPL, LELP1, STIM2, CCDC71L, ESX1, AP1S2, PRDM14, CALCA, OSBPL1A, ASB7, SLC38A12,
SLCO1B1, BZW2, LRRC70, C8orf34, JADE3, SMARCD2, SHROOM2, GRM7, ZNF746, LOXL4, MUSTN1, DAPK1, TOMM20L, UNG, CGNL1, DENND4B, IL17RA, DSC3, PDK3, ERBB4, P4HA1, HDX, ARHGAP8, CCDC182, NLRP13,
KLRC2, NHLRC1, CYTH4, CD1B, DMWD, COL6A3, USP20, YPEL4, ACOT9, EFNA2, RIDA, GPR65, WDR90, NUCKS1, SPMIP9, PCARE, THSD4, MSRA, SELENOW, DACH2, RAD21L1, MYF6, TMEM176B, NTF3, OLFM3,
LIX1, ITM2A, ABCA5, BTBD7, CIROZ, OR8D4, IZUMO3, PON3, IL5, SGSH, PEAR1, LYPD6, MNS1, DGKH, SZT2, DNAAF8, EPDR1, MBOAT2, SLC13A5, ZNF793, HOXD9, ZBTB8A, LLGL1, STS, MGARP,
FGF12, TRIM44, ORAI3, CLK1, GLYATL3, SALL4, TUSC2, TMIGD3, RARB, COL12A1, MACC1, PRSS16, ZNF599, IGF1, PGBD4, SFN, TMEM35B, MCTP2, KPNA1, SEPTIN10, RHOBTB1, THNSL1, SELENOS, OR8S1, RNF32,
PPM1N, KRT28, ANKRD1, ZNF486, ZNF671, OR5H6, TMEM201, FAM114A1, C1orf94, ATG4A, ADAMTS16, ME1, CLEC3A, ARHGEF3, MMUT, NKX2-4, VPREB3, KLF14, RXFP1, PCDH20, HYAL2, TMED9, PRMT7, TBC1D10B, TGFBR3L,
TARM1, GCNT4, RNF224, ABHD18, LRIT1, CALHM6, DENND2C, TCF15, IL5RA, ATP5MK, TTLL5, PVR, DGCR2, DCAF16, FAR1, FHL3, PLEKHJ1, NR6A1, FILIP1, NUDT2, ZGRF1, TSTD2, METTL13, ARF3, IGFBP3,
SHCBP1, LTBP2, RAB23, STK3, PLSCR5, GASK1B, ARFGEF3, CILP2, PPP1R1B, TOM1L1, CAPN3, APBB1, SPAST, ARHGDIG, ITIH3, METTL24, CLSTN3, AFF3, KRTAP6-2, PRRG1, TNFRSF18, RCN2, CLEC4G, OR5AP2, ZMYND10,
MEST, NKIRAS1, STUB1, TBXT, DNAJC1, P2RY1, ZNF785, CNNM1, CRTAM, DIRAS2, ZC2HC1A, ATP8A1, LIMCH1, PZP, ERG28, ZNF829, ROS1, MYO18B, GCDH, ZIM3, MAP2K5, LTN1, ANKRD28, TMEM106B, SMIM9,
TBC1D22B, HSD17B3, CSTL1, CRP, DNAJC16, STPG4, PGRMC1, FGA, FCRL4, ZNF214, PTPRA, SPRR4, ZFP37, IFT70A, ADAMTS20, AK3, FGB, ALPK2, CHM, PPP2R2C, HDAC10, LY6K, AKAP8, DNAAF9, ZKSCAN5,
LRRFIP2, DLK2, AMDHD2, BARX2, CAMKMT, DSP, UBXN1, PRXL2A, STKLD1, OR7E24, ADAM8, OBI1, LY9, C2CD4B, APH1A, PIBF1, CISD1, TNFRSF6B, PGM2L1, FIMP1, RHOD, CD6, FCN3, GGACT, ALKBH3,
SIGLEC7, CRISPLD2, POU4F3, ATP13A3, STOML3, PCBP3, SHROOM4, TRANK1, UBE2J2, B3GALT2, CEMIP2, IMMP1L, MARCHF4, UBE2QL1, MAGEB18, SPRED1, MSMB, PKNOX2, REN, TSHB, DHH, GIP, NDUFAF2, KCNC1, PEAK3,
NUTM2F, C6orf62, PRSS48, OSBPL10, CIDEB, USP44, NXPE4, MAP9, CORO6, KL, CFAP52, BTRC, XAGE3, GUF1, CAPSL, PIK3CG, AIMP2, DNAJC12, ENOX1, TMEM59, TMEM253, ATP5MC3, TREX1, PPP3CC, SERPINB4,
UTF1, MTURN, ACSM3, ICAM5, SYCP3, OR10AG1, FAM228A, ASTN2, ZZEF1, GLT8D2, APEX1, ZNF579, FSBP, TSNAX, STXBP5L, H1-3, APOM, C22orf23, HDIP1, WDTC1, RNASE6, CLMB, PKP1, H4C3, CAST,
DAP, OTC, PAXX, TOGARAM1, WIPF2, BAIAP2L2, FAM43B, CPA2, MAPK15, RTBDN, RFWD3, FBXO3, GPR171, MANBA, JAM3, ZIC4, GSTM3, HYAL4, RNF135, TRPM6, PARM1, TMEM14A, SEC16B, FGL1, DYNLT2,
FBN3, ZNRF4, FBXW9, OR4D1, KCNT2, ARHGAP6, NEK7, PLXDC1, TMEM254, SNAP29, TTC28, GCG, TRIM5, C16orf46, PAPPA, OR5M10, GPR174, C16orf89, TOR1A, HAGH, VWDE, ZNF442, HOXC9, CC2D2B, SIK1,
HOXC10, IFI30, LARP1, CPT1A, FOXA3, IGFLR1, MYCN, LGALS8, GABARAPL2, HLX, ULK3, RPS6KC1, CRB2, HTR1D, HS3ST3B1, ZNF765, XKR3, SOHLH2, TSSK6, C2orf68, KIF1B, SCN9A, MESP2, OR56A1, U2AF1L4,
GLT8D1, IQCF3, IL4R, ODF1, TM4SF20, GCNT3, DSG1, C8orf82, FYB1, OR6C70, CBLN1, NCOA1, FAM76B, ABHD2, GTF2A1L, SELENON, ZNF440, TNFSF4, FAM111B, TIAM1, NUDT16L1, PCDHB1, MTF2, PTPN4, NUDT17,
CACNG3, DST, AMHR2, SH3YL1, BIRC7, DPF1, HAO1, LDHB, PLA2G4D, SAXO1, MAGEC3, GIN1, SLC16A3, MGAT5, RPRD1A, SLAMF9, SPRY2, CLK2, ADGRE1, UPK3A, WASHC5, CD80, STARD9, PKN3, COL18A1,
STAU2, ANKRD9, PDLIM1, INHBB, CEP76, BNIP3, LRRC30, RBL2, ZNG1A, ZNF582, GNG3, OR8J1, SCNN1A, RGS16, ISOC1, DRC11, DTD1, TET3, KANK1, BAG5, GLI3, STXBP6, ZCCHC4, ATG4D, PEPD,
HPD, ST8SIA2, MCEE, ZNF419, CIMAP3, C2orf69, RNF146, RILP, ZNF71, KANSL1L, RAB9A, RAB11A, NPHP1, C11orf86, PTGES3, LAMB3, TTC22, BRD7, TTC21B, DEFB126, SOX2, TMEM143, ARHGEF33, ZDHHC15, RNF133,
GNRH1, RABGAP1, NLRP4, CBS, WIPF3, ZG16, ZNF311, CDH22, CD200R1L, USP4, CACYBP, FREM2, MINDY4, TRIM77, CYP2R1, CACNG2, TMPRSS2, MARCHF9, TMEM80, H2AP, PDGFD, BTBD3, TASOR2, PAK5, MRTFA,
MTMR3, SDCCAG8, PNPLA7, SLC12A9, NR2C1, COL21A1, NINJ1, UBN1, ROPN1, KLF11, H1-1, HTRA1, SULT6B1, MT1X, AKR1B15, ABCB5, BMP2K, RAB8A, OSBPL5, GJA5, RAB4A, ZSCAN16, CUZD1, NECAB1, NLRP10,
EFHC1, LMTK2, TLCD1, KLHL9, ALG5, ZKSCAN8, CD96, KLHL28, MINPP1, KDM4E, KHNYN, EMC10, PIGG, ESRP2, MLF1, OPN3, TTC39B, HNF4A, PRKD3, HDHD3, GREB1L, NEIL1, SERPIND1, ARFGEF2, TEX12,
SIX4, H2AC25, PDYN, HYLS1, PCYT1B, BRMS1L, TSBP1, AKAP8L, FAM219B, CLDN6, TMEM109, CPNE6, SERPINB7, SLC36A3, DISP1, SLC25A5, TES, MYH4, UBE2O, IL21, CUBN, MYOM1, GLT6D1, ALKBH6, BFSP2,
UBE2Z, ELOVL4, NEDD4, FDXACB1, CAPN9, SGCA, EIF4E2, NXPH1, C3orf70, TMEM243, RFX3, RUFY2, RIMKLA, SELENOO, KCNH3, SEMA6D, MS4A6E, CCDC122, FUT4, MYO1F, ABCA1, CEACAM16, C11orf42, ROPN1L, PCDHGA12,
RHOF, SYNGR1, CDKN2C, HK2, S100Z, CDKN2D, FAXC, SLC39A2, IRF2BP1, EPS8L2, SLC37A2, TMEM184C, PHKA2, ZNF451, HOXA10, TMCC3, DNAH10, SIX1, ZNF106, ATCAY, METRN, TRIM63, ZNF341, AKR1C2, LST1,
ZNF233, NOS3, ZC3H11D, USP53, NUFIP2, EXTL2, DPY19L3, TMCO4, ADAMTS15, NPB, PCDHGB6, AIG1, PHC2, PRRX1, ZFP36L2, PLIN2, DLK1, HAP1, CCDC28B, ZNF34, B4GALT3, ST8SIA1, RNF216, ADRM1, RADX,
CLEC2A, GPX8, CKLF, KLF16, APEH, SLC27A2, CSF3R, IL18, USP2, CASD1, DEFB113, MORN2, ATP6V0D2, KCNG4, COG2, RBBP9, PRKCD, CFAP276, VASH2, TNRC6C, SLC39A14, APOH, OR7G2, PLXNB1, CTSS,
ZACN, NOX1, TEKT2, LGALS12, CDK5RAP1, ABHD5, C21orf91, P2RY12, PTPRM, WNK3, TPRN, EDDM3B, MEIOC, HOXA11, MRFAP1L1, EFHC2, CCDC17, TTC9C, GDAP1, SIGLEC15, CNOT6L, CTBS, SMIM12, ARHGEF2, CARD8,
SP4, POPDC1, SCYL3, SPNS1, P3H1, CEMP1, THAP3, KCNJ16, AFAP1, SYNPO2L, LYRM2, SLC36A1, RDX, RFTN2, GRIA1, XCR1, USP24, PKLR, STEAP2, MTX3, ASB1, CIMIP1, NRP1, ESD, CPB1,
CAB39L, F11R, PNPLA8, MMP17, LIPI, RTL5, NTPCR, SLC5A1, HTR3D, FSHB, KBTBD2, MIER3, ZNF566, LEPR, GATAD2A
